Gene set: sweat
Species: Homo sapiens
Database: Harmonizome dataset TISSUES Text-mining Tissue Protein Expression Evidence Scores
Description: The fluid excreted from the sweat glands of the skin. (BRENDA Tissue and Enzyme Source Ontology, BTO_0001254)
Set type: tissue
Association: protein-tissue associations from automated text-mining of biomedical literature
Measurement: association by text-mining

Genes (194):
CFTR, TSKU, DCD, TES, CLEC2A, NTRK1, TSPAN7, REN, CAMP, COX5A, SGO1, SCNN1G, EDARADD, DPF2, AQP5, REG3A, FRMD6, SLC4A4, MGAM, MLX, FLNC, PGLYRP4, CD79A, KLK14, PIP,
CD4, LSR, ARHGEF7, KLK5, TTK, CRP, ALPG, ALPL, ALPP, AVP, RPP21, KLK1, VIP, ABCC11, CALCA, USB1, PGLYRP3, ANKLE2, RAX2, KLK13, ATP6AP1, ETV3, KLK7, BPIFA1, KRT5,
SS18L1, FMO3, GLA, CST6, ALB, SCNN1A, WNK4, PLEK2, SCNN1B, PRSS1, CD5, ATP8B1, KLK8, BMP2K, EDA, DNASE1, INS, KRT77, GGTLC2, DYNLT4, KLK11, KLK6, NAALADL1, SBDS, FLG,
TSKS, EDA2R, SIK3, CA12, CDV3, JAK2, MCM8, DLX2, KLK15, FGF6, ADSL, KLK10, POLK, NPS, SCGB1D2, SEPTIN8, USP26, KRT7, TAC1, SLC4A5, KIF22, ACHE, CRISP3, PRAMEF12, AZGP1,
CSTA, IL6, SEPTIN1, TRPV3, KRT1, GGT1, PGLYRP1, GGT2P, SLC35E2B, DEFB4A, FBXO42, GET4, KRT14, ACE, PER1, PGLYRP2, JAK1, KIR2DS4, HTR7, CHRNA4, PRTN3, CTRL, CLCF1, GCOM1, WASH7P,
PAPSS2, SMUG1, WASHC1, CD68, GOT1, WASH6P, KRT4, MLST8, BEST2, NGF, CD19, GTF2H3, AGAP3, NHLRC1, BCHE, DEFB1, TRAPPC9, RNASE7, GOT2, DAND5, SLC30A2, KRT2, FUT4, DLL1, APOD,
IGF1, IL1RN, KRT8, CD2BP2, TMPRSS15, TBK1, SPTLC1, SPINK1, WDR5, B2M, PRRC2A, LECT2, TMEM51, REXO2, DNPH1, HADH, LYZ, GLRA1, CENPV, PRL, DEFB103A, NR2F6, LORICRIN, AVPR2, RPL5,
ITPR2, MACF1, LCN1, EPM2A, DFFB, HGD, IL1A, NDUFS2, LCT, DKKL1, DEFB103B, IRF4, SLC37A4, IVL, STATH, OR10K1, MELTF, FTL, PRM2
